Set: Distal Renal Tubular Acidosis
Species: Homo sapiens
Database: Harmonizome dataset DisGeNET Gene-Disease Associations
Description: A type of renal tubular acidosis characterized by a failure of acid secretion by the alpha intercalated cells of the cortical collecting duct of the distal nephron. The urine cannot be acidified below a pH of 5.3, associated with acidemia and hypokalemia. (Human Phenotype Ontology, HP_0008341)
Link: https://www.disgenet.org/browser/0/1/0/C1704380
Set type: disease
Association: gene-disease associations curated from genetic association studies
Measurement: genetic association by data aggregation from genome-wide association and other genetic association studies

Genes (23):
- ALB (albumin)
- AMH (anti-Mullerian hormone)
- ATP6AP1 (ATPase H+ transporting accessory protein 1)
- ATP6V0A4 (ATPase H+ transporting V0 subunit a4)
- ATP6V1B1 (ATPase H+ transporting V1 subunit B1)
- CA2 (carbonic anhydrase 2)
- CANX (calnexin)
- EPHA3 (EPH receptor A3)
- FOXI1 (forkhead box I1)
- GATA3 (GATA binding protein 3)
- GYPA (glycophorin A (MNS blood group))
- GYPB (glycophorin B (MNS blood group))
- GYPE (glycophorin E (MNS blood group))
- MRGPRF (MAS related GPR family member F)
- NCOA7 (nuclear receptor coactivator 7)
- OSGEP (O-sialoglycoprotein endopeptidase)
- RBFOX2 (RNA binding fox-1 homolog 2)
- SLC26A4 (solute carrier family 26 member 4)
- SLC26A7 (solute carrier family 26 member 7)
- SLC4A1 (solute carrier family 4 member 1 (Diego blood group))
- SLC4A4 (solute carrier family 4 member 4)
- VAX2 (ventral anterior homeobox 2)
- WDR72 (WD repeat domain 72)
